# venous system endothelium

Organism: Mus musculus
Source: Alliance of Genome Resources curated wild-type expression
Aspect: anatomical structure

Genes expressed here (1):
- Procr (protein C receptor, endothelial): (TS28, immunohistochemistry) PMID:12195698

Further genes annotated to more specific terms (8):
- Ace2 (angiotensin converting enzyme 2)
- Emcn (endomucin)
- Tek (TEK receptor tyrosine kinase)
- Pecam1 (platelet/endothelial cell adhesion molecule 1)
- Nrp2 (neuropilin 2)
- Ptprb (protein tyrosine phosphatase receptor type B)
- Eng (endoglin)
- Vwf (Von Willebrand factor)

Identifier: EMAPA:35907
Parent terms: is a blood vessel endothelium; part of venous system
Child terms with annotated genes: vein endothelium (6); venule endothelium (2)
